Organism: Homo sapiens
Source: Harmonizome
Disease-gene interactions from manually curated literature

46, XX Disorders of Sex Development: NR3C1
MAST Syndrome: SPG21
  A hereditary spastic paraplegia associated with dementia. (Human Disease Ontology, DOID_0060245)
Cervical Dystonia, Primary: CIZ1
Deafness, Sensorineural, And Male Infertility: DEL15Q15.3
MATURITY-ONSET DIABETES OF THE YOUNG, TYPE 11: BLK
Familial Mediterranean Fever: MEFV
  A hypersensitivity reaction type II disease characterized by recurrent episodes of fever and acute inflammation of the membranes lining the abdomen, joints and lungs; caused by mutations in the MEFV gene, which encodes the protein pyrin. (Human Disease Ontology, DOID_2987)
Posterior column ataxia with retinitis pigmentosa: FLVCR1
Spinocerebellar ataxia, autosomal recessive 3: SCAR3
Mitochondrial Complex II Deficiency: SDHA, SDHAF1
Multiple Endocrine Neoplasia Type 2a: RET
  An autosomal dominant disease characterized by medullary carcinoma of the thyroid, pheochromocytoma, hyperparathyroidism, and occasionally cutaneous lichen amyloidosis. (Human Disease Ontology, DOID_0050430)
Diabetes Mellitus, Noninsulin-Dependent, 2: NIDDM2
Sagittal Sinus Thrombosis: PROS1, PLAU, F5
Anemia, hypochromic microcytic: TF, IRX5
Lead Poisoning, Nervous System: ALAD
Arrhythmogenic Right Ventricular Dysplasia, Familial, 3: ARVD3
Deficiency Diseases: SOD1, CCS, CP
Platelet Disorder, Familial, with Associated Myeloid Malignancy: RUNX1
Benign Paroxysmal Positional Vertigo: BPPV
Retinitis Pigmentosa, Y-Linked: RPY
Prolidase Deficiency: PEPD
BAND-LIKE CALCIFICATION WITH SIMPLIFIED GYRATION AND POLYMICROGYRIA: OCLN
  No OMIM mapping, confirmed by DO. [SN]. (Human Disease Ontology, DOID_0050656)
Nerve Sheath Neoplasms: EED, TP53, FOXR2, NF1, SUZ12, CDKN2A
Brain Small Vessel Disease with Hemorrhage: COL4A1
Mycobacterium Infections: STAT1, IL6, CYP3A4, ABCB11
Aarskog Syndrome: FGD1
  A monogenic disease affects a person's height, muscles, skeleton, genitals, and appearance of the face. (Human Disease Ontology, DOID_6683)
Cardiomyopathy, Dilated, 1w: VCL
Spastic Paraplegia 27, Autosomal Recessive: SPG27
Sudden Infant Death with Dysgenesis of the Testes Syndrome: TSPYL1
CD59 Deficiency: CD59
Neoplasms, Radiation-Induced: CEBPA

Collection: CTD Gene-Disease Associations
